Organism: Homo sapiens
Source: Harmonizome dataset GO Molecular Function Annotations 2025
Set type: molecular function
Association: gene-molecular function associations from curated gene annotations
Measurement: association by literature curation

Genes (12):
SPTBN5, BICDL1, HOOK3, BICD2, BBS4, BICD1, PAFAH1B1, SNX5, MAPT, GSK3B, SLC6A4, SNX6

Gene list: dynactin binding
Interacting selectively and non-covalently with any part of a dynactin complex; dynactin is a large protein complex that activates dynein-based motor activity. (Gene Ontology, GO_0034452)
Link: http://amigo.geneontology.org/amigo/term/GO:0034452
